Organism: Homo sapiens
Source: Enrichr library Rummagene signatures
Set type: gene sets mined from supplementary tables of open-access papers
Resource: https://rummagene.com/

Labelled up (1561):
AAK1, AASDH, ABCB1, ABCF1, ABI1, ABI2, ABL1, ABL2, ABLIM1, ABLIM2, ABR, ACACA, ACAP3, ACBD5, ACIN1, ACLY, ACR, ACSL1, ACSS2, ACTBL2, ACTR3, ADAM22, ADAR, ADAT1, ADCY5,
ADD1, ADD2, ADD3, ADNP, ADRA2A, ADRM1, AEBP2, AFAP1, AFDN, AFF4, AGAP2, AGFG1, AGTPBP1, AHCYL2, AHNAK, AHNAK2, AJM1, AKAP1, AKAP12, AKAP13, AKAP9, AKNA, AKT1, AKT1S1, ALG13,
ALG2, ALS2, AMER2, AMOT, AMOTL1, ANAPC1, ANGPT1, ANK2, ANK3, ANKIB1, ANKRD17, ANKRD34A, ANKRD34B, ANKRD50, ANKRD54, ANKS1A, ANKS6, ANLN, ANO2, ANTXR2, AP3B1, AP3B2, AP3D1, APBA1, APC,
APC2, APPL1, ARFGAP1, ARFGEF3, ARHGAP12, ARHGAP21, ARHGAP23, ARHGAP31, ARHGAP32, ARHGAP33, ARHGAP35, ARHGAP39, ARHGAP44, ARHGAP5, ARHGEF10, ARHGEF11, ARHGEF12, ARHGEF7, ARID1A, ARID3B, ARMCX3, ARMCX4, ARMCX5-GPRASP2, ARPP19, ARRB1,
ART1, ARVCF, ASAP1, ASAP2, ASB4, ASXL2, ATAT1, ATF7IP, ATG9A, ATN1, ATP1A3, ATP2B1, ATP6V0A2, ATP6V1H, ATP7A, ATR, ATRIP, ATRX, ATXN2, ATXN2L, AUTS2, B4GALNT3, BACH1, BACH2, BAD,
BAG1, BAG3, BAG4, BAIAP2, BASP1, BAZ1B, BCAS3, BCKDHA, BCL2L13, BCLAF1, BCLAF3, BCR, BEGAIN, BHMT2, BLTP1, BLTP3A, BLTP3B, BMPR2, BNIP2, BNIP3L, BOD1L1, BORCS6, BRAF, BRD1, BRD3,
BRD4, BRD9, BRPF1, BRSK1, BRSK2, BRWD3, BSN, BTBD6, BTBD8, BUD13, BYSL, BZW1, C2CD2L, C2CD4A, C2CD4C, C2CD5, CAAP1, CABIN1, CACNA1E, CACNA1S, CACNA2D1, CADPS, CAGE1, CAMK1, CAMK2B,
CAMK2D, CAMK4, CAMKV, CAMSAP1, CAMSAP2, CAMSAP3, CAMTA2, CAP1, CAP2, CARHSP1, CARMIL2, CARMIL3, CARS1, CASKIN1, CASP2, CASP3, CBARP, CBFA2T2, CBX3, CCDC150, CCDC160, CCDC25, CCDC62, CCDC68, CCDC81,
CCDC82, CCDC85A, CCDC88A, CCDC88C, CCDC9, CCDC92, CCDC93, CCDC97, CCNH, CCNJ, CCNL1, CCNT2, CCNY, CCNYL1, CCNYL2, CCNYL3, CCP110, CD101, CD177, CD276, CD2BP2, CDC14A, CDC42BPA, CDC42EP4, CDH24,
CDH6, CDK12, CDK13, CDK16, CDK17, CDKL5, CDKN1B, CDKN2AIP, CDS2, CDV3, CDX4, CELSR2, CELSR3, CEND1, CENPA, CENPB, CENPC, CENPE, CEP131, CEP170, CEP170B, CEP250, CEP41, CEP43, CERT1,
CFHR1, CFHR2, CFL1, CGN, CHAMP1, CHCHD3, CHD2, CHD3, CHD4, CHD7, CHD8, CHD9, CHGA, CHGB, CIAPIN1, CIC, CIZ1, CLASP1, CLASP2, CLCC1, CLCN7, CLIP1, CLIP3, CLN6, CLPX,
CLVS1, CMTR1, CNGA2, CNOT12, CNOT3, CNR1, CNTNAP2, COBL, COIL, COL12A1, COL3A1, COPA, COPB2, CP, CPNE1, CPSF2, CPSF4, CRACD, CRIP2, CRK, CRKL, CRMP1, CRTC1, CRTC3, CRYBG1,
CRYBG3, CSDE1, CSNK1D, CSNK1E, CSTF3, CTDSPL2, CTNNA2, CTNNB1, CTNND1, CTNND2, CTR9, CTSG, CTTN, CTTNBP2NL, CUX1, CWC22, CXADR, CXCL1, CXCL2, CXCL3, CXCR4, CYB561, CYFIP1, CYFIP2, CYLC2,
CYP4B1, DAB2IP, DACT3, DAP3, DAPK1, DBN1, DBNL, DCC, DCHS1, DCHS2, DCLK1, DCLK2, DCP1A, DCX, DDA1, DDIT4, DDX17, DDX23, DDX24, DDX43, DDX51, DEK, DENND1A, DENND2A, DFFA,
DHCR7, DHRSX, DHX16, DHX29, DHX57, DIAPH1, DICER1, DIP2C, DIS3L2, DISP2, DLC1, DLG1, DLG2, DLG5, DLGAP3, DLGAP4, DMTN, DMXL1, DMXL2, DNAH14, DNAH5, DNAH7, DNAI4, DNAJA4, DNAJB1,
DNAJB2, DNAJB7, DNAJC17, DNAJC5, DNAJC6, DNASE1L3, DNER, DNM1, DNM1L, DNM3, DNMT3A, DNMT3B, DNPH1, DOCK10, DOCK3, DOCK7, DPF2, DPP4, DPYSL2, DPYSL3, DPYSL5, DRC7, DRC9, DROSHA, DST,
DTD1, DVL1, DVL1P1, DVL3, DYNC1I1, DYNC1LI1, DYNC1LI2, EDC3, EDC4, EEF1D, EHBP1, EIF1AD, EIF2AK4, EIF2B5, EIF3A, EIF3B, EIF3C, EIF3CL, EIF4B, EIF4EBP2, EIF4ENIF1, EIF4G3, EIF5B, ELAPOR2, ELAVL2,
ELAVL4, ELFN1, EML4, EMSY, ENAH, EP400, EPB41, EPB41L1, EPB41L2, EPB41L3, EPB41L4A, EPHA1, EPHB1, EPN1, EPN2, EPS15L1, ERBIN, ERC1, ERCC5, ESYT2, EVI5L, EVL, EVPL, EXOC1, EXPH5,
F2R, FAF1, FAM117B, FAM131B, FAM135A, FAM169A, FAM171A1, FAM171A2, FAM171B, FAM219A, FAM219B, FAM234B, FAM47E, FAM47E-STBD1, FAM53C, FAN1, FBH1, FBXL20, FBXO5, FBXW9, FCHSD2, FER, FGD1, FGD4, FGF12,
FGF13, FGFR4, FHDC1, FHIP2B, FIBP, FIP1L1, FKBP15, FLCN, FLII, FLNA, FMN2, FMNL2, FNBP1, FNBP1L, FNBP4, FOLR2, FOLR3, FOXK1, FREM2, FRMD3, FRMD4A, FRMPD3, FRMPD4, FRS3, FRY,
FSCN1, FSD1, FTH1, FUBP3, FXR2, FXYD7, FYN, FYTTD1, G3BP2, GAB1, GAB2, GAB4, GABBR2, GABRA3, GAP43, GAPDH, GAREM2, GARRE1, GBA1, GBF1, GCFC2, GCN1, GFPT1, GIGYF2, GIT1,
GLCCI1, GLI3, GLIPR1L2, GMIP, GNAI3, GOLGA4, GOLGB1, GORASP2, GPATCH8, GPC2, GPCPD1, GPHN, GPM6A, GPN1, GPR162, GPRASP2, GPRIN1, GPRIN3, GPSM2, GRID1, GRK2, GRM2, GRM4, GSDMD, GSK3B,
GSTCD, GTF2I, GTF3C1, GTPBP1, H1-2, H1-4, HAO2, HARS2, HCN4, HDAC2, HDGF, HDGFL3, HEATR5B, HECTD1, HECTD4, HECW1, HECW2, HERC1, HERC2, HEXIM2, HIC2, HID1, HIRIP3, HMBOX1, HMBS,
HMGA1, HMGA2, HMMR, HMOX1, HNRNPA1, HNRNPA1L2, HNRNPA1L3, HNRNPA2B1, HNRNPC, HNRNPCL1, HNRNPCL2, HNRNPCL4, HNRNPD, HNRNPH1, HNRNPM, HNRNPUL2, HRC, HS1BP3, HSD17B4, HSP90AA1, HSP90AA4P, HSPBP1, HTATSF1, HTR2A, HTT,
HUWE1, ICE1, IDH3G, IFT38, IFT54, IFT81, IGF2BP2, IGF2BP3, IGHMBP2, IGSF9B, ILF3, IMPA1, INA, INPP4B, INPP5F, IPO13, IPO4, IQSEC1, IRF2BPL, IRS2, IRX2, ISLR2, ITSN1, IWS1, JAKMIP2,
JPT1, KAT7, KAZN, KBTBD11, KCNB1, KCNB2, KCNH2, KCNK10, KCNQ2, KCTD3, KDM1B, KDM4B, KGD4, KHDRBS1, KIAA0513, KIAA0930, KIAA1210, KIAA1549, KIAA1549L, KIAA1671, KIDINS220, KIF11, KIF13B, KIF15, KIF1A,
KIF1B, KIF21A, KIF21B, KIF27, KIF2A, KIF3C, KLC1, KLC2, KLC4, KLHDC4, KMT2A, KMT2D, KNL1, KPNA2, KPNA4, KRI1, KRT18, KRT4, KRT6A, KRT6B, KRT6C, KSR1, KSR2, L1CAM, LAD1,
LAMB1, LAMC3, LAP3, LARP1, LARP4B, LARP7, LBH, LCT, LDB1, LDB3, LEMD3, LEO1, LIMA1, LIMCH1, LIMD2, LIMK1, LIN28B, LMO7, LMTK2, LMTK3, LNPEP, LONRF1, LRCH2, LRFN1, LRFN4,
LRRC47, LRRC4B, LRRN3, LRTM3, LSM14A, LSM14B, LUC7L3, LUZP1, LYSMD1, LYST, LZTS1, MACF1, MACO1, MACROH2A1, MACROH2A2, MAGEC2, MAGED2, MAGI1, MAGI3, MALT1, MAP1A, MAP1B, MAP1S, MAP2, MAP2K2,
MAP2K4, MAP3K3, MAP3K5, MAP3K7, MAP4, MAP4K4, MAP4K5, MAP6, MAP7D2, MAPK1, MAPK10, MAPK14, MAPK3, MAPK8IP1, MAPK8IP3, MAPRE2, MAPRE3, MAPT, MARCKS, MARCKSL1, MARF1, MARK1, MARK2, MARK3, MAST1,
MAST2, MAST4, MATR3, MB21D2, MBOAT7, MCF2L, MCM2, MCMBP, MDGA1, MEAF6, MED22, MEPE, MESD, METTL25, MEX3A, MFAP1, MFF, MGRN1, MICAL1, MICAL3, MICALL1, MIEF1, MINDY1, MINDY2, MINK1,
MISP, MLLT6, MMP14, MORC2, MPHOSPH8, MPHOSPH9, MPRIP, MRGBP, MSANTD3, MSANTD3-TMEFF1, MSH3, MSL3, MST1R, MTA2, MTCL3, MTDH, MTFR1L, MTMR1, MTMR11, MTMR3, MTMR9, MTSS2, MTUS1, MTX3, MUC16,
MYH13, MYH6, MYH9, MYO18A, MYO1A, MYO1B, MYO5A, MYO7B, MYO9A, MYO9B, MYPN, MYRFL, NAA16, NAB2, NACAD, NAPG, NASP, NAV1, NAV2, NAV3, NCALD, NCAM1, NCAM2, NCBP1, NCK1,
NCK2, NCKAP5L, NCOA7, NDC1, NDEL1, NDRG2, NDST2, NEB, NECAB2, NECTIN1, NEDD4L, NEFH, NEFM, NEIL2, NEK2, NEK5, NELFE, NES, NF1, NHERF1, NHSL1, NISCH, NKTR, NLRC3, NLRP2,
NLRP4, NLRP7, NMT1, NOL4, NOL4L, NOLC1, NONO, NOP56, NOP58, NOPCHAP1, NOVA1, NPHP3, NPHP4, NPM1, NR6A1, NRDC, NSFL1C, NSG2, NSMCE4A, NSUN2, NTF3, NUAK1, NUCB1, NUCKS1, NUCLEOLIN,
NUDC, NUDT10, NUDT11, NUFIP2, NUMA1, NUP188, NUP210L, NUP35, NUP54, NUP88, NUP98, NYAP2, OIP5, OSBP, OSBP2, OSBPL11, OSBPL3, OSBPL6, OSBPL8, OSTF1, OSTM1, OXSR1, PABIR2, PABIR3, PACRGL,
PACS1, PACS2, PAG1, PAK1, PAK2, PAK3, PAK5, PALLD, PALM, PARD3, PARG, PATL1, PAXBP1, PBRM1, PCBP1, PCBP2, PCDH1, PCDH10, PCDH7, PCLO, PCM1, PDAP1, PDCD5, PDE12, PDE3B,
PDE4B, PDE4D, PDE4DIP, PDHA1, PDLIM4, PDZD4, PDZD8, PEA15, PEAK1, PEBP1, PENK, PEX1, PEX5, PEX5L, PFKM, PGAM1, PGAM4, PGM2L1, PGM3, PGRMC2, PHACTR1, PHACTR3, PHACTR4, PHF14, PHF2,
PHF24, PHF8, PHIP, PHLDB1, PHOX2B, PHRF1, PHYHIPL, PI4K2A, PI4KB, PIKFYVE, PIP4P2, PIP5K1C, PITPNC1, PKDREJ, PKP1, PLCG1, PLCH2, PLCL1, PLEC, PLEKHA5, PLEKHH2, PLEKHO2, PLK4, PLPPR1, PLPPR3,
PLPPR4, PLXNA2, PLXNA3, PLXNB1, PMFBP1, PNN, PODXL2, POGZ, POLR2A, POLR2B, POLR3E, POM121, POM121B, POM121C, POP1, POU3F2, PPA2, PPAN, PPAN-P2RY11, PPARGC1A, PPFIA1, PPFIA2, PPFIA3, PPFIBP1, PPID,
PPIG, PPIP5K2, PPM1H, PPP1R12A, PPP1R12C, PPP1R18, PPP1R1C, PPP1R2, PPP1R2B, PPP1R2P1, PPP1R3E, PPP1R7, PPP1R9A, PPP1R9B, PPP2R5B, PPP2R5E, PPP4R3A, PPP4R4, PPP6R3, PRAM1, PRICKLE2, PRKAB1, PRKAB2, PRKACB, PRKAR1A,
PRKAR2B, PRKCD, PRKCE, PROSER2, PRP4K, PRPF3, PRPF38A, PRPF38B, PRPF40A, PRPH, PRR12, PRR36, PRRC2A, PRRC2B, PRRC2C, PRRT2, PRUNE2, PSD, PSD2, PSIP1, PSMA3, PSMA5, PSMD1, PSMD13, PTGES3,
PTK2, PTPN1, PTPN11, PTPN2, PTPRA, PTPRD, PTPRE, PTPRN2, PTPRU, PUM1, PUM2, PURB, PWP1, PWWP2A, PWWP3B, PXN, PYGO2, PZP, R3HCC1, R3HDM1, R3HDM2, RAB11FIP2, RAB8A, RABGAP1, RABGAP1L,
RABGEF1, RACGAP1, RAD54B, RAF1, RALGAPB, RALGPS1, RAMAC, RAMACL, RANBP10, RANBP2, RANBP3, RAP1GAP2, RAP1GDS1, RAPGEF2, RAPH1, RASAL2, RB1CC1, RBBP6, RBM10, RBM14, RBM14-RBM4, RBM15, RBM15B, RBM19, RBM26,
RBM33, RBM34, RBM39, RBM5, RBM6, RBPMS, RCC1, RCOR2, RCOR3, REM2, REPS1, REPS2, RERE, RETREG3, RFTN1, RGS12, RIC8A, RIC8B, RIF1, RIMBP2, RIMS1, RIMS2, RIN2, RIOX1, RIPOR2,
RNF139, RNF34, RNF40, ROCK2, RP1L1, RPL13, RPL18A, RPL34, RPL4, RPLP0, RPLP0P6, RPLP2, RPRD1B, RPS3, RPS6, RPS6KA3, RPS6KC1, RPTOR, RRAGC, RRAS2, RSF1, RSL1D1, RTEL1, RTL9, RTN1,
RTN2, RTN3, RTN4, RUNDC3A, RUNDC3B, RUNX1T1, RYR3, SACK1B, SACS, SAFB, SAMD14, SARM1, SAYSD1, SBF1, SCAF1, SCAF8, SCAMP3, SCAP, SCARF2, SCG2, SCG5, SCN2A, SCRIB, SEC16A, SEC23IP,
SECISBP2L, SENP7, SEPTIN2, SEPTIN4, SEPTIN5, SEPTIN7, SEPTIN9, SERBP1, SERINC1, SETD6, SETX, SF1, SF3B1, SFPQ, SFSWAP, SFTPA1, SFTPA2, SGIP1, SGPP1, SGTA, SGTB, SH2B1, SH2B2, SH2B3, SH2D3C,
SH3BP4, SH3GL3, SH3PXD2A, SHANK2, SHANK3, SHC3, SHF, SHISA6, SHROOM2, SIM1, SIPA1L2, SIPA1L3, SLAIN1, SLAIN2, SLC12A2, SLC12A6, SLC16A1, SLC16A14, SLC16A2, SLC17A5, SLC18A3, SLC1A2, SLC20A1, SLC20A2, SLC23A2,
SLC25A3, SLC25A46, SLC27A2, SLC2A13, SLC30A1, SLC35G2, SLC38A4, SLC39A10, SLC39A7, SLC3A2, SLC43A2, SLC4A10, SLC4A1AP, SLC4A7, SLC66A2, SLC6A17, SLC9A1, SLC9A7, SLIRP, SLITRK5, SLTM, SLU7, SMAP2, SMARCA2, SMARCA4,
SMARCC1, SMARCC2, SMCR8, SMG9, SMIM13, SMN1, SMN2, SMPD3, SNAP91, SNAPC5, SNCG, SNPH, SNRNP27, SNW1, SNX17, SNX24, SNX30, SON, SORBS1, SORBS2, SORBS3, SP110, SPACDR, SPAG9, SPAST,
SPATA19, SPATA33, SPATS2, SPECC1L, SPEN, SPINDOC, SPIRE1, SPP1, SPRED1, SPRTN, SPRY4, SPTAN1, SPTBN1, SPTBN5, SQSTM1, SRARP, SRCIN1, SRGAP1, SRGAP2, SRGAP3, SRPK2, SRRM1, SRRM2, SRRM4, SRRT,
SRSF1, SRSF11, SRSF12, SRSF2, SRSF5, SRSF6, SRSF9, SSB, SSBP3, SSH2, SSRP1, ST18, STAT3, STAU2, STEAP2, STIM1, STIP1, STK10, STK11, STK11IP, STK31, STK39, STKLD1, STMN1, STMN2,
STMN3, STOML2, STOX2, STRIP1, STRN3, STRN4, STUB1, STX16, STX1A, STX7, STXBP1, STXBP5L, SUB1, SULT1C2, SUN2, SUPT16H, SUPT6H, SUSD5, SUZ12, SV2A, SVOP, SYMPK, SYN3, SYNE1, SYNE2,
SYNM, SYT13, SYT7, TAC1, TACC2, TAF5L, TANC2, TAOK1, TARS3, TBC1D15, TBC1D23, TBC1D24, TBC1D25, TBC1D4, TBC1D5, TBCK, TC2N, TCEA1, TCEAL3, TCEAL5, TCF12, TCIRG1, TCOF1, TCP11L1, TDRD3,
TECTA, TECTB, TEPSIN, TEX264, TGM5, TGOLN2, THOC2, THOC5, THRAP3, THSD4, THUMPD1, TJAP1, TJP1, TLE1, TLE5, TLN1, TMCC1, TMEFF1, TMEM132E, TMEM161B, TMEM163, TMEM200A, TMEM201, TMEM9, TMPO,
TMPRSS7, TMX1, TNC, TNIK, TNRC6C, TOM1L2, TOMM70, TOP2A, TOP2B, TOP3B, TP53BP1, TP53BP2, TP53I11, TPD52, TPD52L1, TPI1, TPPP, TPR, TPTEP2-CSNK1E, TRA2A, TRA2B, TRAK1, TRAPPC10, TRAPPC14, TRAPPC9,
TRIM2, TRIM28, TRIM3, TRIM32, TRIM46, TRIM63, TRIO, TRIOBP, TRIP11, TRIP12, TRIR, TRPM5, TRPS1, TSC2, TSC22D2, TTBK1, TTBK2, TTC3, TTC33, TTF1, TTLL6, TTN, TTYH3, TUBB, TXK,
TXLNA, TYRO3, U2AF2, U2SURP, UBAP1, UBAP2L, UBE2J1, UBE2K, UBE4B, UBN1, UBP1, UBR1, UBR4, UBXN2B, UFL1, UNCX, UNK, UPB1, USH2A, USO1, USP1, USP20, USP25, USP34, USP7,
USP8, USP9X, UTP18, UTP3, VAC14, VAT1L, VCAM1, VCAN, VCL, VDAC2, VGF, VPS13A, VPS13D, VPS26B, VPS28, VPS4A, VPS4B, VPS50, VRK3, VSX2, WAC, WASHC2A, WASHC2C, WBP11, WBP4,
WDCP, WDR20, WDR37, WDR43, WDR44, WDR47, WDR55, WDR7, WDTC1, WIPF2, WIZ, WLS, WNK1, WNK2, WTAP, XIRP2, XKR7, XPO4, XRCC1, XRCC6, XRN2, YAF2, YBX1, YTHDC1, YTHDC2,
YY1, ZBTB10, ZBTB26, ZBTB44, ZC2HC1A, ZC3H13, ZC3H18, ZC3H4, ZC3HC1, ZCCHC17, ZCCHC8, ZDHHC18, ZDHHC5, ZEB2, ZFAND5, ZFPM1, ZFYVE16, ZMYM4, ZMYND8, ZNF169, ZNF266, ZNF462, ZNF532, ZNF561, ZNF562,
ZNF585A, ZNF585B, ZNF609, ZNF638, ZNF639, ZNF729, ZNF768, ZNRF2, ZRANB1, ZRANB2, ZYX

Gene list: PMC10350077-media-4.xlsx-Neuron Phospho Up 500 EnrichR-Gene Symbol
Study: PMC10350077
